Organism: Rattus norvegicus
Source: Rat Genome Database disease ontology annotations
Evidence codes: ISO sequence orthology; ISS sequence or structural similarity

Genes annotated directly (2):
- Cfap418 (cilia and flagella associated protein 418): ISO from OMIM; ISO from ClinVar PMID:16199547; ISS from MouseDO
- Dram2 (DNA damage regulated autophagy modulator 2): ISO from ClinVar PMID:25741868

Disease: cone-rod dystrophy 16
A cone-rod dystrophy that has material basis in homozygous or compound heterozygous mutation in the C8ORF37 gene on chromosome 8q22.
Identifier: DOID:0111022
Synonyms: CORD16
Parent terms: is a cone-rod dystrophy; is a retinitis pigmentosa
